Organism: Escherichia coli K-12
Source: Gene Ontology annotations
Aspect: cellular component
Evidence codes: IEA electronic annotation; TAS traceable author statement

Genes annotated directly (1):
- flgG (flagellar basal-body rod protein FlgG): located in, TAS PMID:12500982; IEA

Further genes annotated to more specific terms (2):
flgI, flgH

GO term: bacterial-type flagellum basal body, distal rod
The portion of the central rod of the bacterial-type flagellar basal body that is distal to the cell membrane; spans most of the distance between the inner and outer membranes.
Identifier: GO:0009426
Synonyms: flagellar basal body, distal rod; flagellin-based flagellum basal body, distal rod
Parent terms: is a cellular anatomical structure; part of bacterial-type flagellum basal body, rod
Child terms with annotated genes: bacterial-type flagellum basal body, distal rod, L ring (1); bacterial-type flagellum basal body, distal rod, P ring (1)
